GO term: purine deoxyribonucleoside triphosphate catabolic process
Species: Xenopus tropicalis
Database: Gene Ontology annotations
Description: The chemical reactions and pathways resulting in the breakdown of purine deoxyribonucleoside triphosphate, a compound consisting of a purine base linked to a deoxyribose sugar esterified with triphosphate on the sugar.
Identifier: GO:0009217
Synonyms: purine deoxyribonucleoside triphosphate breakdown; purine deoxyribonucleoside triphosphate catabolism; purine deoxyribonucleoside triphosphate degradation
Parent terms: is a purine nucleoside triphosphate catabolic process; is a purine deoxyribonucleoside triphosphate metabolic process
Child terms with annotated genes: dGTP catabolic process (4)
Aspect: biological process
Evidence codes: IEA electronic annotation

Genes annotated directly (1):
- nudt15 (nudix hydrolase 15): acts upstream of or within, IEA

Further genes annotated to more specific terms (3):
- samhd1 (SAM domain and HD domain 1)
- LOC116407927 (deoxynucleoside triphosphate triphosphohydrolase SAMHD1-like)
- LOC101730829 (deoxynucleoside triphosphate triphosphohydrolase SAMHD1-like)
